# L-fuconate dehydratase activity

Organism: Sus scrofa
Source: Gene Ontology annotations
Aspect: molecular function
Evidence codes: IEA electronic annotation

Catalysis of the reaction: L-fuconate = 2-dehydro-3-deoxy-L-fuconate + H2O.

Genes annotated directly (1):
- ENOSF1 (enolase superfamily member 1): enables, IEA

Identifier: GO:0050023
Synonyms: L-fuconate hydratase activity
Parent terms: is a hydro-lyase activity
